Organism: Homo sapiens
Source: Probes & Drugs

Targets (9):
- PTGS1 (prostaglandin-endoperoxide synthase 1): cellular pActivity 4.12
- PTGS2 (prostaglandin-endoperoxide synthase 2): cellular pActivity 4.12
- ALDH1A1 (aldehyde dehydrogenase 1 family member A1): biochemical pActivity 4.45
- FTL (ferritin light chain): biochemical pActivity 4.95
- MAPT (microtubule associated protein tau): biochemical pActivity 4.57
- PHKA2 (phosphorylase kinase regulatory subunit alpha 2): biochemical pActivity 4.6
- CYP3A4 (cytochrome P450 family 3 subfamily A member 4): biochemical pActivity 5.96
- HPGD (15-hydroxyprostaglandin dehydrogenase): biochemical pActivity 4.55
- ALOX5 (arachidonate 5-lipoxygenase): cellular pActivity 4.12

Compound: PD229661
